Organism: Homo sapiens
Source: Gene Ontology annotations
Aspect: cellular component
Evidence codes: IBA biological aspect of ancestor; IEA electronic annotation; ISS sequence or structural similarity

Genes annotated directly (3):
- CIMAP1A (ciliary microtubule associated protein 1A): is active in, IBA | located in, IEA
- FLACC1 (flagellum associated containing coiled-coil domains 1): located in, ISS
- TMEM232 (transmembrane protein 232): is active in, IBA; IEA

Genes annotated directly: located in, IEA (4):
- AK1 (adenylate kinase 1)
- CTSH (cathepsin H)
- DDX6 (DEAD-box helicase 6)
- RSPH1 (radial spoke head component 1)

GO term: outer dense fiber
A supramolecular fiber found in the flagella of mammalian sperm that surrounds the nine microtubule doublets. These dense fibers are stiff and noncontractile. In human, they consist of about 10 major and at least 15 minor proteins, where all major proteins are ODF1, ODF2 or ODF2-related proteins.
Identifier: GO:0001520
Synonyms: outer dense fibre
Parent terms: is a polymeric cytoskeletal fiber; part of sperm flagellum
